# FMN biosynthetic process

Organism: Pseudomonas aeruginosa PAO1
Source: Gene Ontology annotations
Aspect: biological process
Evidence codes: IBA biological aspect of ancestor; IEA electronic annotation

The chemical reactions and pathways resulting in the formation of FMN, the oxidized form of flavin mononucleotide (riboflavin 5'-(dihydrogen phosphate)), which acts as a coenzyme for a number of oxidative enzymes including NADH dehydrogenase.

Genes annotated directly (1):
- ribF (bifunctional riboflavin kinase/FMN adenylyltransferase): involved in, IEA; IBA

Identifier: GO:0009398
Synonyms: FMN anabolism; FMN biosynthesis; FMN formation; FMN synthesis
Parent terms: is a ribonucleoside monophosphate biosynthetic process; is a ribonucleotide biosynthetic process; is a flavin-containing compound biosynthetic process; is a FMN metabolic process
